# karyomegalic interstitial nephritis

Organism: Homo sapiens
Source: GenCC gene-disease validity submissions

Genes (1):
- FAN1 (FANCD2 and FANCI associated nuclease 1): definitive (autosomal recessive, Ambry Genetics); strong (autosomal recessive, Labcorp Genetics (formerly Invitae)) PMID:240440 PMID:246304; supportive (autosomal recessive, Orphanet) PMID:22772369; strong (autosomal recessive, PanelApp Australia) PMID:7847351 PMID:8546134; 1 more

Identifier: MONDO:0013898
